RASAL2
Homo sapiens, Harmonizome dataset Pathway Commons Protein-Protein Interactions

RAS protein activator like 2. This gene encodes a protein that contains the GAP-related domain (GRD), a characteristic domain of GTPase-activating proteins (GAPs). GAPs function as activators of Ras superfamily of small GTPases. The protein encoded by this gene is able to complement the defective RasGAP function in a yeast system. Two alternatively spliced transcript variants of this gene encoding distinct isoforms have been reported. [provided by RefSeq, Jul 2008] (NCBI Entrez Gene Database, 9462)

Link: http://www.ncbi.nlm.nih.gov/gene/9462
Set type: interacting protein
Association: protein-protein associations from low-throughput or high-throughput protein-protein interaction data
Measurement: association by data aggregation

Genes (272):
ABLIM1, ACACA, ADAM22, AGAP3, AHCYL1, AHCYL2, AKT1, AKT2, AKT3, ALMS1, AMER1, AMOTL1, AMOTL2, AMPD2, ANAPC1, ANAPC5, APC, ARAF, ARHGEF2, BACH1, BAD, BAG2, BAG5, BAIAP2, BLTP3B,
BRAF, CAMKK1, CBL, CCDC6, CCDC77, CCDC88C, CDC25C, CDC42EP1, CDK16, CDK17, CDK18, CEP170, CEP170B, CEP192, CEP295, CEP72, CEP85, CEP89, CHUK, CLASP1, CLASP2, CNTROB, CRTC2, CRTC3, CRY1,
CSNK1A1, CSNK1D, CSNK1E, CTNNB1, CUL1, CUL2, CYFIP2, CYLD, DBR1, DDX6, DENND1A, DENND4A, DENND4C, DMTN, DOCK11, DVL2, DYNLL1, DYNLL2, EDC3, EIF4E2, ELOB, ENTR1, EPB41L3, EPM2AIP1, ERC1,
EXO1, FAM110B, FAM110C, FAM199X, FARP2, FBXW11, FOXO3, GAPVD1, GARRE1, GIGYF1, GIGYF2, GRIP1, HDAC4, HDAC5, HDAC7, HGS, HMMR, HRAS, IKBKB, IKBKG, IQGAP2, IRS2, IRS4, KIAA0930, KIAA1671,
KIF1B, KIF1C, KLC2, KLC4, KLHDC3, KPNA2, KSR1, LARP1, LATS2, LIMA1, LMO7, LRPPRC, LUZP1, LZTS2, MAP2K1, MAP2K2, MAP3K2, MARK1, MARK2, MARK3, MAST2, MCC, MIA3, MPDZ, MPHOSPH9,
MRAS, MTA2, MTIF2, MTMR12, MTREX, MZT2A, MZT2B, NADK, NAV1, NCKAP1, NCKIPSD, NELFA, NELFB, NF1, NFKB1, NFKB2, NFKBIB, NINL, NOTCH1, NOTCH2, NRAS, NUP160, OFD1, PAK4, PALS1,
PARD3, PARP8, PATJ, PCM1, PDCD2, PER1, PFKFB2, PHLDB2, PI4KB, PIK3C2A, PKP2, PKP4, PLEKHA5, PLEKHA7, POLR1A, POLR1B, POLR1D, POLR1E, POLR1G, POLR2H, POLR2L, PPFIA1, PPFIBP1, PPM1H, PPP2R5D,
PPP6R3, PRDX4, PRKCA, PRKCB, PRKCD, PRKCE, PRKCG, PRKCH, PRKCI, PRKCQ, PRKCZ, PRKD1, PRKD2, PRKD3, PRMT5, PTPN13, PTPN14, PUM1, R3HDM1, R3HDM2, RAB11FIP1, RAB11FIP2, RAF1, RALGPS2, RAPGEF6,
REEP4, REL, RELA, RICTOR, RRAS, RRAS2, RTKN, SACK1B, SACK1D, SACK1G, SACK1H, SAMD4A, SAMD4B, SAV1, SEC13, SEC16A, SEC23B, SH3KBP1, SH3PXD2A, SH3RF1, SH3RF3, SHKBP1, SHROOM3, SIPA1L1, SIPA1L3,
SKP1, SNX22, SNX24, SORBS1, SORBS2, SRGAP2, STAM, STK3, STOX2, STXBP4, TANC2, TBC1D1, TBC1D22A, TBC1D22B, TBC1D4, TBC1D5, TCHP, TNRC6B, TP53BP2, TPD52L1, TRIM27, TRIM32, TRIM37, TSC2, TTC28,
UBC, UNC45A, USP34, USP54, USP8, USP9X, USP9Y, VIPAS39, VPS13B, VPS33B, WDR5, WNK1, YWHAB, YWHAE, YWHAG, YWHAH, YWHAQ, YWHAZ, ZCCHC8, ZFP36L2, ZNF618, ZSWIM8
